SLC25A26
Homo sapiens, miEAA, miRTarBase mature

microRNAs (13):
hsa-miR-6833-3p, hsa-miR-3160-5p, hsa-miR-1301-3p, hsa-miR-6809-3p, hsa-miR-7156-3p, hsa-miR-362-3p, hsa-miR-329-3p, hsa-miR-4768-5p, hsa-miR-377-3p, hsa-miR-342-3p, hsa-miR-4660, hsa-miR-5047, hsa-miR-6873-3p
